Organism: Danio rerio
Source: Gene Ontology annotations
Aspect: biological process
Evidence codes: IMP mutant phenotype

Genes annotated directly (2):
- gla (galactosidase, alpha): acts upstream of or within, IMP PMID:37670295
- wnt4 (wingless-type MMTV integration site family, member 4): acts upstream of or within, IMP PMID:41582707

Further genes annotated to more specific terms (11):
tcf21, ezh2, fn1a, efhc2, kif26ba, klhl3, hand2, gdnfa, wt1b, ponzr1, fgf1a

GO term: renal tubule morphogenesis
The process in which the renal tubule is generated by specification of cell fate, through the maintenance of cell polarity, regulated cell proliferation and morphogenetic cell rearrangements, shape changes and growth. A renal tubule is a tube that filters, re-absorbs and secretes substances to rid an organism of waste and to play a role in fluid homeostasis.
Identifier: GO:0061333
Parent terms: is a epithelial tube morphogenesis; part of renal tubule development
Child terms with annotated genes: nephron tubule morphogenesis (11)
